immunodeficiency 123
Rattus norvegicus, Alliance of Genome Resources disease annotations

A T cell deficiency that is characterized by the onset of HPV-related common cutaneous warts in the first decade of life and that has material basis in homozygous mutation in the CD28 gene on chromosome 2q33.

Identifier: DOID:0061089
Synonyms: IMD123; immunodeficiency 123 with HPV-related verrucosis
Parent terms: is a autosomal recessive disease; is a T cell deficiency
Evidence codes: IEA electronic annotation

Associated genes (1):
- Cd28 (Cd28 molecule): implicated via orthology, IEA based on CD28 (Hsa)
